GO term: protein dimerization activity
Species: Xenopus tropicalis
Database: Gene Ontology annotations
Description: The formation of a protein dimer, a macromolecular structure consists of two noncovalently associated identical or nonidentical subunits.
Identifier: GO:0046983
Parent terms: is a protein binding
Child terms with annotated genes: protein homodimerization activity (55); protein heterodimerization activity (112)
Aspect: molecular function
Evidence codes: IEA electronic annotation; ISS sequence or structural similarity

Genes annotated directly (2):
- nsmce1 (NSE1 homolog, SMC5-SMC6 complex component): enables, ISS
- tcf21 (transcription factor 21): enables, IEA; ISS

Genes annotated directly: enables, IEA (164):
ahr, ahrr, aifm1, ano1, ano2, ano3, ano4, ano5, ano6, ano7, ano9, arnt, arnt2, ascl1, ascl2, ascl3, ascl4, asmt, asmtl, atoh1, atoh7, atoh8, bhlha15, bhlha9, bhlhe22,
bhlhe23, bhlhe40, bhlhe41, bmal1, bmal2, btrc, clock, e2f1, e2f3, e2f4, e2f5, e2f6, epas1, esr-5, fam200b, ferd3l, figla, hand1, hand2, helt, hes1, hes2, hes3, hes4, hes5,
hes5.10, hes5.2, hes5.3, hes5.4, hes5.5, hes5.7, hes5.8, hes5.9, hes6, hes6.2, hes7, hes7.2, hey1, hey2, hif1a, id2, id3, id4, LOC100486384, LOC100489188, LOC100490855, LOC100492167, LOC100493338, LOC101731199, LOC101731619,
LOC101732476, LOC101732542, LOC105946827, LOC105947577, LOC108644464, LOC116409794, LOC116411068, lyl1, max, mef2a, mef2c, mef2d, mespa, mespb, mga, mitf, mlx, mlxip, mlxipl, mnt, msc, msgn1, mxd1, mxd3, mxd4,
mxi1, myc, mycl, mycn, myf5, myf6, myod1, myog, ncoa1, ncoa2, ncoa3, neurod1, neurod2, neurod4, neurod6, neurog1, neurog2, neurog3, nhlh1, nhlh2, npas2, npas3, npas4, olig1, olig2,
olig3, olig4, pasd1, polr1c, polr1d.2, polr2c, polr2j, ptf1a, rilp, rilpl1, rilpl2, scx, sim1, sim2, srebf1, srebf2, srf, st13, tal1, tcf12, tcf15, tcf24, tcf3, tcf4, tcfl5,
tfap4, tfe3, tfeb, tfec, twist1, twist2, usf1, usf2, usf3, zbed1, zbed1.2, zbed10, zbed4, znf618

Further genes annotated to more specific terms (149):
- abtb2 (ankyrin repeat and BTB domain containing 2)
- abtb3 (ankyrin repeat and BTB domain containing 3)
- acod1 (aconitate decarboxylase 1)
- acod1la (aconitate decarboxylase 1 like gene a [provisional])
- acod1lb (aconitate decarboxylase 1 like gene b)
- actn1 (actinin alpha 1)
- atp5if1 (ATP synthase inhibitory factor subunit 1)
- cenpa (centromere protein A)
- cenpf (centromere protein F)
- cenps (centromere protein S)
- cenpt (centromere protein T)
- cenpw (centromere protein W)
- cenpx (centromere protein X)
- chrac1 (chromatin accessibility complex subunit 1)
- chuk (component of inhibitor of nuclear factor kappa B kinase complex)
- cisd2 (CDGSH iron sulfur domain 2)
- coq9 (coenzyme Q9)
- crppa (CDP-L-ribitol pyrophosphorylase A)
- ddit3 (DNA damage inducible transcript 3)
- dgkd (diacylglycerol kinase delta)
- dr1 (down-regulator of transcription 1)
- drap1 (DR1-associated protein 1 (negative cofactor 2 alpha))
- dst (dystonin)
- ern1 (endoplasmic reticulum to nucleus signaling 1)
- ern2 (endoplasmic reticulum to nucleus signaling 2)
- ficd (FIC domain containing)
- fmr1 (fragile X messenger ribonucleoprotein 1)
- gdf3 (growth differentiation factor 3)
- gpd1 (glycerol-3-phosphate dehydrogenase 1)
- gpd1l (glycerol-3-phosphate dehydrogenase 1 like)
- grpel1 (GrpE-like 1, mitochondrial)
- grpel2 (GrpE like 2, mitochondrial)
- h2ac1 (H2A clustered histone 1)
- h2ac13 (histone H2A type 1)
- h2ac16 (H2A clustered histone 16)
- h2ac17 (H2A clustered histone 17)
- h2ac7 (H2A clustered histone 7)
- h2ax (H2A.X variant histone)
- h2ax.2 (H2A.X variant histone, gene 2)
- h2az1 (H2A.Z variant histone 1)
- h2az2 (H2A.Z variant histone 2)
- h2bc14 (H2B clustered histone 14)
- h2bc21 (H2B clustered histone 21)
- h3-3a (H3.3 histone A)
- h3-3b (H3.3 histone B)
- h3c15 (histone H3)
- h4c1 (H4 clustered histone 1)
- h4c15 (histone H4)
- hip1 (huntingtin interacting protein 1)
- hip1r (huntingtin interacting protein 1 related)
- hpd (4-hydroxyphenylpyruvate dioxygenase)
- hpd-like.2 (4-hydroxyphenylpyruvate dioxygenase like gene 2)
- hspb8 (heat shock protein family B (small) member 8)
- jam3 (junctional adhesion molecule 3)
- ldb1 (LIM domain binding 1)
- LOC100485271 (histone H4)
- LOC100485548 (histone H2A type 1)
- LOC100485665 (uncharacterized LOC100485665)
- LOC100485854 (histone H2A type 1-like)
- LOC100486653 (histone H3.v1)
- LOC100486672 (histone H2A type 2-B)
- LOC100486870 (histone H2B 1.1-like)
- LOC100487067 (histone H2A type 1)
- LOC100487632 (histone H2A type 1)
- LOC100488074 (histone H2A type 1)
- LOC100488903 (histone H2A type 1)
- LOC100492975 (histone H2A type 1)
- LOC100495041 (histone H2B 1.1)
- LOC100496089 (histone H2A type 1-like)
- LOC100496244 (histone H2A type 1-like)
- LOC100497984 (histone H4-like)
- LOC100498553 (histone H2B 1.1)
- LOC101730761 (histone H2A type 1)
- LOC101731006 (histone H2A type 1)
- LOC101731067 (histone H2B 1.1)
- LOC101732034 (uncharacterized LOC101732034)
- LOC101732858 (glycerol-3-phosphate dehydrogenase [NAD(+)], cytoplasmic)
- LOC101733262 (histone H2A type 1)
- LOC108645245 (uncharacterized LOC108645245)
- LOC116406475 (histone H4-like)
- LOC116407591 (histone H2B 1.1-like)
- LOC116407592 (histone H2B 1.1-like)
- LOC116407737 (histone H2A type 1-like)
- LOC116409813 (histone H2A type 1-like)
- LOC116409814 (histone H2B 1.1-like)
- LOC116411533 (histone H2A type 1-like)
- LOC116411633 (histone H2A type 1-like)
- LOC116411635 (histone H2B 1.1)
- macroh2a1 (macroH2A.1 histone)
- macroh2a2 (macroH2A.2 histone)
- maff (v-maf avian musculoaponeurotic fibrosarcoma oncogene homolog F)
- mafk (v-maf avian musculoaponeurotic fibrosarcoma oncogene homolog K)
- mgat4a (alpha-1,3-mannosyl-glycoprotein 4-beta-N-acetylglucosaminyltransferase A)
- micu1 (mitochondrial calcium uptake 1)
- mid1 (midline 1)
- naa60 (N(alpha)-acetyltransferase 60, NatF catalytic subunit)
- nadk2 (NAD kinase 2, mitochondrial)
- nfyb (nuclear transcription factor Y subunit beta)
- nfyc (nuclear transcription factor Y subunit gamma)
- nr6a1 (nuclear receptor subfamily 6 group A member 1)
- pafah1b1 (platelet activating factor acetylhydrolase 1b regulatory subunit 1)
- pdcd6 (programmed cell death 6)
- pde2a (phosphodiesterase 2A)
- pld6 (phospholipase D family member 6)
- pole3 (polymerase (DNA directed), epsilon 3, accessory subunit)
- pole4 (polymerase (DNA-directed), epsilon 4, accessory subunit)
- ppp2ca (protein phosphatase 2 catalytic subunit alpha)
- prps2 (phosphoribosyl pyrophosphate synthetase 2)
- qtrt2 (queuine tRNA-ribosyltransferase accessory subunit 2)
- rab11fip4 (RAB11 family interacting protein 4 (class II))
- rabl3 (RAB, member of RAS oncogene family-like 3)
- rag1 (recombination activating gene 1)
- rbpms2 (RNA binding protein with multiple splicing 2)
- ret (ret proto-oncogene)
- ror2 (receptor tyrosine kinase like orphan receptor 2)
- rragc (Ras related GTP binding C)
- rragd (Ras related GTP binding D)
- rxra (retinoid X receptor alpha)
- rxrb (retinoid X receptor beta)
- rxrg (retinoid X receptor gamma)
- sephs1 (selenophosphate synthetase 1)
- slc51b (solute carrier family 51 subunit beta)
- sos1 (SOS Ras/Rac guanine nucleotide exchange factor 1)
- sos2 (SOS Ras/Rho guanine nucleotide exchange factor 2)
- stk10 (serine/threonine kinase 10)
- supt3h (SPT3 homolog, SAGA and STAGA complex component)
- supt7l (SPT7 like, STAGA complex gamma subunit)
- taf11 (TATA-box binding protein associated factor 11)
- taf12 (TATA-box binding protein associated factor 12)
- taf13 (TATA-box binding protein associated factor 13)
- taf3 (TATA-box binding protein associated factor 3)
- taf4 (TATA-box binding protein associated factor 4)
- taf4b (TATA-box binding protein associated factor 4b)
- taf6 (TATA-box binding protein associated factor 6)
- taf6l (TATA-box binding protein associated factor 6 like)
- taf8 (TATA-box binding protein associated factor 8)
- taf9b (TATA-box binding protein associated factor 9b)
- tarbp2 (TARBP2 subunit of RISC loading complex)
- terf1 (telomeric repeat binding factor (NIMA-interacting) 1)
- terf2 (telomeric repeat binding factor 2)
- tesc (tescalcin)
- thra (thyroid hormone receptor alpha)
- thrb (thyroid hormone receptor, beta)
- tpi1 (triosephosphate isomerase 1)
- trmt112 (tRNA methyltransferase subunit 11-2)
- uba5 (ubiquitin like modifier activating enzyme 5)
- vapb (VAMP (vesicle-associated membrane protein)-associated protein B and C)
- vps25 (vacuolar protein sorting 25 homolog)
- XB5731801 (probable histone H2B 3)
